Organism: Rattus norvegicus
Source: Rat Genome Database disease ontology annotations
Evidence codes: ISO sequence orthology

Genes annotated directly (1):
- Prkar1a (protein kinase cAMP-dependent type I regulatory subunit alpha): ISO from CTD; ISO from OMIM; ISO from ClinVar PMID:11115848

Disease: Familial Atrial Myxoma
Identifier: DOID:9007814
Synonyms: Intracardiac myxoma
Parent terms: is a Myxoma
